Organism: Homo sapiens
Source: PANTHER Pathway, Enrichment Map gene sets

Genes (30):
GTF2H1, TAF8, GTF2E1, MTERF2, GTF2F2, BRF2, POLR2F, TAF11, GTF2F1, TBPL1, TAF12, TTF1, GTF2A2, TAF1C, GTF2H4, GTF2H3, GTF2A1L, TAF4, BRF1, GTF2B, TAF6, TAF2, CFAP20, POLR2C, TAF9,
POLR2H, TAF7, GTF2A1, GTF2E2, TAF9B

Pathway: General transcription regulation
Identifier: P00023
